Organism: Homo sapiens
Source: ChEA3 tissue library, all tissues
Content: genes co-expressed with the factor in samples of this tissue

Co-expressed genes (300):
SPON2, KLK2, NKX3-1, TRGV9, TDRD1, FOXA1, DOP1B, TM7SF2, HOXB13, NUMA1, STEAP2, PRUNE2, FOLH1, ACACA, ACP3, SPTBN2, BCAM, ZNF385B, RP11-810K23.10, PRAC1, MARK2, CACNA1B, EPN3, ARFGEF3, SPATA20,
SIM2, NETO1, ARHGAP6, MIA3, CRISP3, USP54, NFIX, PCNX3, C1orf116, CWH43, EEF1A2, CHD6, GRHL2, SIPA1L3, ECPAS, ATP2C1, SLC9A2, TRIB1, FASN, STEAP1, AFF1, AIDA, MCCC2, GATA2, CHPT1,
SYTL2, RP11-40A7.2, SRMS, C9orf152, EHF, MYO6, SPDEF, TMPRSS2, GRB10, FGFRL1, MAML3, SH3RF1, FLNB, TBX3, PRPF8, GPR137, PRKD1, HOMER2, CANT1, CASZ1, RP13-1032I1.10, SEC16A, KLK4, TBC1D9B, ERGIC1,
ABHD2, ZNF462, CDK19, HPN, PRRC2A, PLXNB3, MME, SSTR5, SLC30A4, SORD, TJP1, HID1, CDCA4P4, PRRC2B, CRYBG1, ANKRD17, RERE, KIAA1217, CREB3L4, NCAM2, TRPM8, TRPV6, EIF4G1, PPFIA2, MEN1,
SOWAHB, ANKRD34A, HOXA13, ADAM2, CHRNA2, AMD1, GPRIN2, ATN1, HDLBP, MTCL2, SETD7, DAG1, SLC45A3, CLDN8, MYC, TTC6, SHROOM3, ARHGAP35, LRRC31, EEF2, CDC42BPB, SLC26A1, VPS51, PHF12, SCYL1,
TRRAP, MAOA, ARHGEF37, ESRP2, BLTP2, PRR12, KCNN2, RP11-627K11.3, RP11-39E3.5, GLYATL1, PLXNB2, DMXL1, PLPP1, PTPRF, GOLM1, RALGAPA2, WNK2, KDM3B, TANC1, EPHX1, LARP1, CLUH, CYB561, MAGEA2B, VWA2,
RAI1, ABCC4, MLPH, RAD23B, ABCC11, RASSF3, GCN1, SELENBP1, JAG2, RP11-829H16.5, KDM6A, UTRN, ZBTB10, RBBP8NL, NSD1, OTUB1, IL17RC, GASK1B, KCNH6, FAAH, CDH1, CORO1B, PROM2, UBR5, DENND4C,
HECTD4, RPRD2, ESRP1, REPIN1, BCL9, ZNF577, SLC29A2, ADCY6, CNOT12, SSPOP, TCEA3, CHD3, GOLGB1, ORM1, ACSL3, COBLL1, ZBTB42, NFIC, EP300, SHROOM2, CDC42BPG, WWC1, ARHGEF26, NBEAP1, NF1,
EVPL, SLC10A5, USP9Y, RP11-65E22.2, RBM15B, RP11-295P9.2, LIMCH1, AMACR, ENDOD1, DIDO1, RBM47, ZMYND8, PNPLA7, MYO1C, GLUD1, CANX, ANKRD13B, MTARC1, NHSL3, FHIP1A, SACK1H, CALR, GTF3C1, PLEKHH1, PLCB3,
DNAJC4, CACNA1H, CBS, IHH, PDE9A, HMGB1P19, CGREF1, ZNF217, PATJ, ZNF664, DNASE2B, ALDH3B2, AFF4, WDR6, TPD52, NCOR2, ST3GAL1, EPB41L4B, LRRC26, GREB1, CPNE3, ZNF614, LIG3, NALF2, BCOR,
ATP2A2, SYNGR2, SETD1B, LTBP3, IVD, RAB1B, PLA1A, SNRNP200, LDHD, GJB1, KIAA0319L, PODXL2, RDH11, CTNND1, PC, RP5-1022E24.6, SRCAP, ZNF649, SLC34A3, ARHGEF12, NEDD4L, ATG2A, MANEA, PCDHB8, RP11-438J1.1,
SYT7, TCF20, ARHGEF16, PTPN3, MYRIP, SESN3, MTA1, ARHGEF38, ECHDC2, GRINA, DHRS7, WNK1, KCTD3, CPT1A, KDM2A, TLE3, AZGP1, ZNF615, AKAP9, KLC2, NPDC1, AGPAT3, CMBL, FOXRED2, RGL2

Transcription factor: AR (androgen receptor)
